Organism: Homo sapiens
Source: LncTarD

Positively regulated targets (1):
- SEPTIN6 (septin 6): Prostate cancer, ceRNA(miR-195-5p), cell proliferation(+);JAK/STAT signaling pathway(+); PMID 32440687

Regulator (lncRNA or gene): PDE10A (phosphodiesterase 10A)
